Gene set: GOMF_TRANSMITTER_GATED_MONOATOMIC_ION_CHANNEL_ACTIVITY_INVOLVED_IN_REGULATION_OF_POSTSYNAPTIC_MEMBRANE_POTENTIAL
Species: Homo sapiens
Database: MSigDB 2026.2.Hs, GO molecular function
Description: transmitter-gated monoatomic ion channel activity involved in regulation of postsynaptic membrane potential
Exact source: GO:1904315

Members (52):
- CHRFAM7A (CHRNA7 (exons 5-10) and FAM7A (exons A-E) fusion)
- CHRNA1 (cholinergic receptor nicotinic alpha 1 subunit)
- CHRNA10 (cholinergic receptor nicotinic alpha 10 subunit)
- CHRNA2 (cholinergic receptor nicotinic alpha 2 subunit)
- CHRNA3 (cholinergic receptor nicotinic alpha 3 subunit)
- CHRNA4 (cholinergic receptor nicotinic alpha 4 subunit)
- CHRNA5 (cholinergic receptor nicotinic alpha 5 subunit)
- CHRNA6 (cholinergic receptor nicotinic alpha 6 subunit)
- CHRNA7 (cholinergic receptor nicotinic alpha 7 subunit)
- CHRNA9 (cholinergic receptor nicotinic alpha 9 subunit)
- CHRNB1 (cholinergic receptor nicotinic beta 1 subunit)
- CHRNB2 (cholinergic receptor nicotinic beta 2 subunit)
- CHRNB3 (cholinergic receptor nicotinic beta 3 subunit)
- CHRNB4 (cholinergic receptor nicotinic beta 4 subunit)
- CHRND (cholinergic receptor nicotinic delta subunit)
- CHRNE (cholinergic receptor nicotinic epsilon subunit)
- CHRNG (cholinergic receptor nicotinic gamma subunit)
- GABRA1 (gamma-aminobutyric acid type A receptor subunit alpha1)
- GABRA2 (gamma-aminobutyric acid type A receptor subunit alpha2)
- GABRA3 (gamma-aminobutyric acid type A receptor subunit alpha3)
- GABRA4 (gamma-aminobutyric acid type A receptor subunit alpha4)
- GABRA5 (gamma-aminobutyric acid type A receptor subunit alpha5)
- GABRA6 (gamma-aminobutyric acid type A receptor subunit alpha6)
- GABRB1 (gamma-aminobutyric acid type A receptor subunit beta1)
- GABRB2 (gamma-aminobutyric acid type A receptor subunit beta2)
- GABRB3 (gamma-aminobutyric acid type A receptor subunit beta3)
- GABRD (gamma-aminobutyric acid type A receptor subunit delta)
- GABRE (gamma-aminobutyric acid type A receptor subunit epsilon)
- GABRG1 (gamma-aminobutyric acid type A receptor subunit gamma1)
- GABRG2 (gamma-aminobutyric acid type A receptor subunit gamma2)
- GABRG3 (gamma-aminobutyric acid type A receptor subunit gamma3)
- GABRR2 (gamma-aminobutyric acid type A receptor subunit rho2)
- GLRA1 (glycine receptor alpha 1)
- GLRA2 (glycine receptor alpha 2)
- GLRB (glycine receptor beta)
- GRIA1 (glutamate ionotropic receptor AMPA type subunit 1)
- GRIA2 (glutamate ionotropic receptor AMPA type subunit 2)
- GRIA3 (glutamate ionotropic receptor AMPA type subunit 3)
- GRIA4 (glutamate ionotropic receptor AMPA type subunit 4)
- GRID1 (glutamate ionotropic receptor delta type subunit 1)
- GRID2 (glutamate ionotropic receptor delta type subunit 2)
- GRIK1 (glutamate ionotropic receptor kainate type subunit 1)
- GRIK2 (glutamate ionotropic receptor kainate type subunit 2)
- GRIK3 (glutamate ionotropic receptor kainate type subunit 3)
- GRIK4 (glutamate ionotropic receptor kainate type subunit 4)
- GRIK5 (glutamate ionotropic receptor kainate type subunit 5)
- GRIN2A (glutamate ionotropic receptor NMDA type subunit 2A)
- GRIN2B (glutamate ionotropic receptor NMDA type subunit 2B)
- GRIN2C (glutamate ionotropic receptor NMDA type subunit 2C)
- GRIN2D (glutamate ionotropic receptor NMDA type subunit 2D)
- GRIN3A (glutamate ionotropic receptor NMDA type subunit 3A)
- GRIN3B (glutamate ionotropic receptor NMDA type subunit 3B)
